# calcium-activated cation channel activity

Organism: Danio rerio
Source: Gene Ontology annotations
Aspect: molecular function
Evidence codes: IBA biological aspect of ancestor; IDA direct assay; IEA electronic annotation

Enables the transmembrane transfer of an inorganic cation by a channel that opens when a calcium cation has been bound by the channel complex or one of its constituent parts.

Genes annotated directly (8):
- ano6 (anoctamin 6): enables, IBA
- tmem63c (transmembrane protein 63C): enables, IEA; IBA
- ano10a (anoctamin 10a): enables, IBA
- trpm4b.1 (transient receptor potential cation channel, subfamily M, member 4b, tandem duplicate 1): enables, IBA
- tmem63bb (transmembrane protein 63Bb): enables, IEA
- tmem63ba (transmembrane protein 63Ba): enables, IEA; IBA
- trpm4a (transient receptor potential cation channel, subfamily M, member 4a): enables, IDA PMID:26432160
- trpm5 (transient receptor potential cation channel, subfamily M, member 5): enables, IDA PMID:34168372

Further genes annotated to more specific terms (9):
kcnma1a kcnmb3 kcnn1a kcnn1b kcnn2 kcnn3 kcnn4 pkd2l1 s100p

Identifier: GO:0005227
Synonyms: calcium activated cation channel activity
Parent terms: is a monoatomic ion-gated channel activity; is a ligand-gated monoatomic cation channel activity
Child terms with annotated genes: calcium-activated potassium channel activity (9)
